Organism: Homo sapiens
Source: ChEA3 tissue library, hematopoietic
Content: genes co-expressed with the factor in samples of this tissue

Co-expressed genes (300):
RAP1A, GM2AP1, GLT6D1, CUX1, DDN, RPL7L1P11, ACMSD, OR11H1, AC092664.1, OR7E31P, GCH1, C16orf78, KCNJ1, USP12, USP32, HNRNPK, TBC1D22B, SLC22A12, UBAP1, TICRR, PGA4, MBOAT1, KDM1B, XXBAC-BPG13B8.11, PSMB11,
MYCL, GLUL, HCRTR1, RPS3AP24, GNG5B, CDC42, RP11-173A6.2, SIGLEC27P, MBOAT7, AC007253.1, SOCS2P2, TOP3A, CCDC185, AC009120.8, C5orf52, CSDE1, PRR23B, NUP133, RP11-180P8.5, RP4-738P15.4, KRT125P, RP11-440J4.2, DDX39B, RP11-115A15.4, RP4-592A1.4,
MS4A18, OR2AO1P, FOXO4, OR2W4P, RP11-136I13.2, RP11-235D19.2, CLSTN3, PPP3R1, RP11-118E9.1, MOB2, EFCAB14P1, RPL22, ARSH, CBX3P8, ZNF702P, MAX, RP11-65B7.2, AL590763.5, EPB41, NUCKS1P1, WASH5P, SFSWAP, RP11-204C16.4, RP1-145M24.1, SRSF5,
FGFR1OP2, TNPO3, RP11-93H10.1, TUBA3D, RP4-612B15.2, CYB5R5, UNC5A, C7orf33, OSM, YBX1, TET3, RP11-14N4.1, AZIN1, RP11-213G2.1, MSN, EIF4H, NRN1L, MARCHF1, LCP2, F13B, PBX2, KLF13, ZBTB16, CCNI, HNMT,
TPT1, RP11-321E2.2, ARHGEF2, TUBG1P, ELF4, F11R, RNF24, TENT5C, TRIP12, ESYT2, STAT6, SH3BP5L, RCOR1, POU5F1P3, CDKN1B, FAM220CP, RIOK3, BRD2, NCKAP1L, RPL26, ITPRID2, DCAF12, UNC5D, SRRM2, LSM14A,
RP11-259P15.3, NCK1, RP11-467L13.4, HNRNPUL1, ELOVL1, RPS24, MKRN1, RP11-626I20.1, CIRBP, DDX17, TGOLN2, CLIC1, ORMDL3, RP11-141C7.3, PICALM, TAX1BP1, CAT, MOB3C, BPGM, USP20, SASH3, PFKFB1, CNPPD1, ACIN1, CHST11,
TMPPE, STRADB, SLC36A1, TMBIM1, ATOSB, FURIN, BLTP3B, ZNF865, HAGHL, ARAF, OS9, SUPT4H1, ALAS2, SDE2, FBXO7, CMTR1, NFE2, RP11-552J9.12, OPN5, ATXN2L, TRA2B, CTDSP2, REXO1, RBM22, ACTR3,
GBA2, DCLRE1CP1, CPSF7, RPL6, KDM5C, PTPRB, POM121, LCP1, SERTAD2, TXNIP, TICAM1, FAM117A, SELENBP1, IFIT1B, PLEKHO2, HMGB1P41, DLST, ANAPC2, CUL9, TSPAN14, HEMGN, LMO2, DYRK1A, MXI1, ZCCHC18,
DCAF15, UBE2H, GYPC, FAM199X, RPIA, BLOC1S5-TXNDC5, KCNK4, CCDC154, PTK2B, TCP11L2, RPL39P38, NONO, MTPN, LINC02693, PSMF1, MBNL1, SPESP1, KHNYN, NCEH1, EIF4B, TPP1, TRIM58, NPM1P23, CISD2, RP4-725G10.4,
DLAT, NACA, STK16, POLR3A, UBQLN1, BNIP3L, VN1R42P, BCL2L1, HNRNPL, RPL37, ARG1, SNCA, EIF2AK1, RNF166, STAT5B, GPR84, GYPA, GPR179, DEDD2, TPM3, CACNA2D4, ITPKC, MARCKSL1P1, RAB35, MARK2,
ATP8B4, FOXO3, SART1, ENPP7P10, SKIC2, RP11-562I5.1, CICP14, IGLVIVOR22-2, RNF11, TACC1P1, EIF4A2, CHPF2, ZNF839P1, ARL8A, CCNL1, OR2C3, PIWIL4, NUDT11, GABBR1, SF1, SND1, TRBV6-5, TOMM20, LENG8, STOM,
TMEM164, WASH6P, RP11-210K20.6, DOCK2, RACGAP1, MCL1, EXOC3, LDB1, SP1, RP11-272L13.4, UBR4, KCTD7, RP11-149P14.1, FBRS, FANCM, KLHL11, FZR1, ABCB10, FAM133DP, EIF4G2, KRT222, TAF9P3, RP11-1212A22.1, ISY1-RAB43, UHMK1

Transcription factor: GPBP1L1 (GC-rich promoter binding protein 1 like 1)
